# hypomyelinating leukodystrophy 11

Organism: Rattus norvegicus
Source: Rat Genome Database disease ontology annotations
Evidence codes: ISO sequence orthology

A hypomyelinating leukodystrophy characterized by autosomal recessive inheritance of delayed psychomotor development and other neurologic features associated with hypomyelination that has material basis in homozygous or compound heterozygous mutation in the POLR1C gene on chromosome 6p21.

Genes annotated directly (1):
- Polr1c (RNA polymerase I and III subunit C): ISO from OMIM; ISO from ClinVar PMID:21131976

Identifier: DOID:0060792
Synonyms: 4H leukodystrophy 3; HLD11
Parent terms: is a autosomal recessive disease; is a hypomyelinating leukodystrophy
